# RNA polymerase II cis-regulatory region sequence-specific DNA binding

Organism: Homo sapiens
Source: Harmonizome dataset GO Molecular Function Annotations 2023
Set type: molecular function
Association: gene-molecular function associations from curated gene annotations
Measurement: association by literature curation

Interacting selectively and non-covalently with a sequence of DNA that is in cis with and relatively close to a core promoter for RNA polymerase II. (Gene Ontology, GO_0000978)

Genes (1123):
POU4F1, ZNF792, GMEB1, MXI1, ZSCAN32, ZNF605, LOC344065, MLXIPL, SMAD5, ZNF707, ETV4, GTF2IRD1, PPARG, ELF4, ZNF728, DBP, TBX19, MSC, SNAPC4, ELF1, ZNF616, ZNF267, ZNF311, ZNF484, GFI1,
ZNF157, MYBL1, ZNF184, H3-3A, ZNF83, HHEX, CDKN2AIP, ZFP92, ZNF18, EGR2, HEY2, KCNIP3, ZNF85, ZNF565, PKNOX1, ZKSCAN7, ZIC3, ZNF658B, FOXD3, GCM2, TFAP4, RARB, ZNF33A, ZNF621, CEBPG,
ZNF676, ZKSCAN4, PAX3, ZKSCAN3, ZNF735, ZNF502, ZNF304, CREB1, ZNF571, ZNF765, RELA, NOTO, ZNF226, NKX6-1, DLX4, ZNF595, NFE2L2, ZNF397, HOXC10, LOC105371346, CPHXL2, ARNT, SMAD2, ZKSCAN5, SOX17,
ZNF770, ZNF726P1, ZNF117, ZNF708, ZNF724, TCF21, BHLHA15, ZNF626, CC2D1B, HOXB7, EVX2, ATF3, MNT, ZNF280D, TP63, JUNB, ETS1, ZNF716, NKX2-6, TEAD3, ZNF382, ZNF81, ZNF284, ZNF256, ZNF662,
ZNF594, ZNF165, TBX21, SIX6, NR4A3, HOXA5, KLF8, NACC1, DACH2, FEZF1, ZNF540, ZNF132, ZNF562, CDX4, NFIB, SOHLH2, ZNF671, ZNF420, SNAPC3, ZNF354B, HDAC1, BACH2, ZNF423, ARNT2, MYBL2,
LOC100533646, NTN3, SOX6, PAX6, ZNF729, MLX, ZNF211, FOXO3B, IRX6, TLX2, ZBTB38, KLF6, ZNF37A, STAT2, ZNF530, ZNF341, HOXA1, ZNF727, GSX1, ZNF480, ZNF704, ZNF737, HES2, GRHL3, FOSB,
ZNF263, NTN1, EPAS1, BATF3, PLAG1, NEUROD1, JDP2, YY1, ZSCAN10, ZNF667, ZNF606, ZNF467, ZNF717, BORCS8-MEF2B, ZNF12, PGR, PBX4, SOX21, ZNF479, NKX2-1, HSFY1, ZNF580, ZNF805, RARA, ZNF408,
ASCL1, TBX3, SNAI2, NANOG, FOXI2, PROP1, CLOCK, LOC101928917, RFX1, KLF17, ASCL2, RARG, ZFP28, KLF5, IRF6, SOX30, FOXI3, ZNF431, NPAS4, KLF4, MXD1, HOXA10, GATA4, POU5F2, CDX1,
HESX1, MAX, ZNF347, NFATC2, ZNF790, NKX6-2, SNAI3, ZBTB4, KLF16, ZNF723, SCX, ZNF444, USF1, ZBTB2, SIX1, KLF7, FOXD4L1, CREB5, GLIS2, HOXA9, E2F8, TBR1, MZF1, SAFB, NFATC3,
ESRRB, IRX1, ZNF611, DPRX, ZNF195, ESR2, ZNF430, FOXP4, ZBED1, ZNF229, SARS1, TCF7L1, IRX2, CHD2, PAX8, DMRT1, ATF4, UBP1, ZNF876P, CEBPE, RREB1, ZBTB7A, ZNF75CP, ZNF670, PBX2P1,
NKRF, NR1H2, SATB1, ZNF251, FOXS1, ZNF701, FOXB2, SMAD4, RUNX3, NLRC5, ZNF821, CIART, ELK3, DNMT3A, STAT1, FOXE1, NSD1, ZNF526, TEF, BMAL1, MEOX1, PRRX1, SLC2A4RG, ZBTB7B, ZNF784,
ZNF527, ZNF43, FOXD4L5, NFIC, BHLHE22, HEYL, SOX11, HDAC4, NR1D1, VAX1, CALCOCO1, MYC, DMRTC2, ZNF780B, ZBTB7C, DMRT3, ZNF253, HOXB13, ELK4, ZNF8, FOS, HIVEP1, E2F3, ZNF836, ELK1,
HNF4A, E2F5, ONECUT1, NFE2, IRF8, SP8, PAX5, NR1H3, MECOM, ZNF808, ZNF239, ZNF552, ZNF853, CREB3L2, ZNF524, ZNF623, MYOD1, PROX2, ZNF91, ZKSCAN2, BHLHE23, ZSCAN23, ATF7, ZNF432, ZBTB43,
HOXC4, GARS1, TBX4, ZNF224, ZNF331, BMAL2, MSGN1, TFAP2B, ZFHX4, LOC100419780, SRY, ZNF333, PITX2, STAT5B, ZNF780A, PROX1, ZFP42, ZNF500, MYOG, ZNF845, LOC101927685, HDAC6, ZNF772, HAND1, RFX7,
ZNF107, FOXP3, ETS2, AZF1, KLF2, KDM6B, THRB, ZNF681, ZNF665, TGIF2LY, TBX20, ZNF544, KDM6A, CTCF, MEF2A, NR2F2, RBMX, KLF15, TAL1, POU4F3, ZNF319, ZNF766, PSG1, CDX2, YY2,
TPRX1, UTY, ZNF182, PASD1, ZNF585B, IRF1, PRDM16, NR2C1, POU3F1, XBP1, ZNF334, TBX22, SKI, HOXD10, SOX18, ZSCAN22, NHLH2, FOXE3, EMX1, ZNF215, ZNF30, KLF1, ZKSCAN8, ZNF141, SFTPC,
ONECUT2, TFCP2L1, ZNF202, TLX1, ZNF454, PITX3, TLX3, ZFHX2, RXRG, MEF2C, FOXI1, ZNF41, RFX8, TP53, ZNF782, ZNF883, ZNF600, FOXF1, GRHL1, ZNF860, ZNF534, REL, STAT3, AHR, KLRG1,
RBPJL, ZNF66, LITAF, ZNF549, ZNF615, GLI3, FOXK1, ESRRA, ZNF257, MYB, LRRFIP1, ZNF492, NFKB2, SOX14, POU4F2, TCF4, NACC2, DMRTC1, ZNF567, TEAD2, PAX7, HES5, SOX12, HSF2, ZNF714,
ZSCAN25, ZNF649, POU2F2, ZNF418, ZNF264, AKR1B1, ZNF34, TGIF2, ZFY, FOXL2, NEUROG2, MITF, FOXF2, NOBOX, NRIP1, HES3, SIX3, ZNF426, ZNF732, NFE2L3, MGAM, ST18, HNF4G, PPARA, POU6F2,
MAF, NR3C1, UBA2, OTX1, ZSCAN4, HOXC5, USF2, KLF9, HOXA13, NFYB, ZNF76, ZNF366, ATF6, LOC122539214, ATF6B, ZNF236, RFX3, FOXJ1, TCF12, TGIF2LX, ZNF98, ZNF613, ZBTB24, ZNF528, GATA3,
ZBTB41, MELTF, ZNF92, ZNF394, ZNF816, OVOL2, ZNF814, ZIC1, CC2D1A, MED8, ZNF573, MAFK, ZNF628, ZNF736, SOX3, RFX4, ZNF367, ZNF746, ZNF597, GSC2, ZNF763, GATA5, ZNF483, GATA6, ESR1,
PRKRA, HOXC11, E2F7, HOXB5, ZSCAN5DP, TGIF1, FOXC1, MYCLP1, EOMES, IKZF5, GLI1, ZNF324B, TBX10, ZNF26, ZNF350, ZNF473, TEAD4, EBF4, ZNF460, HOXD4, IRX3, HOXA3, SOX2, DMRTA1, TCF15,
E2F6, ZFHX3, ZBTB17, ZNF189, PAX1, ZBTB8A, FOXO3, ZNF174, RORB, ZNF577, JUND, ZNF888, ZNF776, HSF5, NFIL3, NR3C2, TEAD1, FOXA2, NHLH1, ZNF395, GABPA, PPARD, GMEB2, ZNF48, ZEB2,
RUNX2, BATF, ZNF300, HMGA2, ZNF880, ZNF570, HOXB4, ZNF786, ZNF525, DDIT3, OVOL1, RXRB, FOXL1, HOXD9, ZNF496, ZNF197, THAP10, ZNF7, ZNF383, ZNF410, ZNF629, ZNF345, CRX, LYL1, FOXD4L3,
ZNF879, PRMT5, FOXJ2, STAT6, ZNF28, MLXIP, STAT4, KLF12, NEUROG3, ZNF121, ZNF852, ZNF835, IKZF1, SKIL, EBF1, EGR1, ZNF362, LEF1, BHLHE41, NEUROD2, ZNF841, POU2F1, DMRTA2, ZBTB22, NR1I2,
HES1, ZNF587, LEUTX, ZNF837, GLI4, NKX3-2, CTCFL, MXD3, IRF3, VAX2, ZNF789, ZNF415, NEUROG1, OLIG3, SKOR2, MAZ, NKX6-3, ZIC5, NKX2-4, ZNF561, ZNF675, PBX1, GLIS1, ZNF490, ZNF679,
NFYA, SALL2, RUNX1, PHOX2B, HOXB9, NR1I3, EN2, H2AZ1, SP4, ZIC2, HNF1A, ATF2, ZNF280C, MYCN, NR5A2, ZNF181, ZNF227, ZNF569, ZNF71, ZNF354A, FOXQ1, ZNF761, ZNF648, ZNF624, DMTF1,
ZNF740, ZNF23, ZBTB11, ZNF655, RORA, HES4, RFX2, NKX2-5, ZSCAN18, NR2C2, STAT5A, SMAD9, ADRA2A, FOXD4, SP2, BATF2, BACH1, BCL11B, ZNF2, CYP27B1, SOX1, TBX15, PRDM5, DACH1, ZNF578,
ZNF217, ESRRG, OTX2, ZFP1, ZNF138, HOXB6, ZNF850, KLF13, FOXD4L6, POU3F4, TFEC, TFE3, HES6, ZNF470, FOXP1, ZNF99, ATOH1, ZNF683, NFKB1, ZBTB9, ZNF586, ZNF17, E2F2, NFATC4, TCFL5,
ZNF296, DMRTB1, HOXC13, SCRT1, ZNF699, ZNF274, MEF2D, FOXO1, IRX4, SCRT2, ZNF607, EVX1, ZNF721, HOXC9, HSF4, HOXD13, RUVBL2, ZNF644, ZNF680, SOX13, TCF7L2, NR2F1, ISL1, ZNF664, SRF,
HOXA7, ZEB1, SMAD3, FOXC2, E4F1, INSM2, ZNF506, TBX1, ZNF691, ZNF446, VENTX, ZNF543, EGR4, HSFX1, ZNF114, HOXA6, PITX1, ZKSCAN1, IRF7, NPAS2, ZBTB16, FOSL2, ZNF774, BCL11A, THRA,
ZNF697, ZNF630, PRDM1, ZNF585A, FOXA1, NR2E1, NANOGP8, PRDM15, HOXB3, ZNF773, ZSCAN9, ZNF90, ZNF232, ZNF84, ATF1, MAFG, ATOH8, CREB3L4, NKX2-8, ZNF461, ZNF658, ZNF547, HNRNPU, NKX2-3, ZNF639,
POU3F2, ZNF575, ZNF275, NR5A1, ZNF136, ZNF396, ZNF148, ZNF16, JUN, NFE2L1, HOXA4, MTA1, ZNF468, ZFAT, ZNF74, MYF5, SALL3, MEIS1, NR1H4, E2F1, SIX4, ZNF100, NFYC, HOXD11, ZNF726,
ZNF514, ZNF583, MAFF, SOX7, BSX, BPTF, ATOH7, EHF, ZNF750, TWIST1, ZNF137P, ZNF695, OLIG2, ZNF689, HOXA11, IRX5, MYH2, ZNF568, NR1D2, POU6F1, TCF3, ZNF322, SATB2, ZNF449, KLF3,
GSC, ZNF548, WIZ, RFX5, HOXB1, ZNF154, NKX1-2, CEBPD, EN1, ZIC4, SOX10, ZNF678, ZNF536, MESP2, ZNF140, KLF11, ZNF213, SP7, ZNF146, MEIS3P1, HIVEP2, ZNF260, RELB, TOP1, GRHL2,
NR2F6, ZNF268, ZNF584, ZNF384, TAL2, DMRT2, MEIS2, OVOL3, PAX9, ZNF273, CREB3L3, ZNF574, POU1F1, HNF1B, MYF6, RBAK, INSM1, THRAP3, NRL, DUX4L1, ZSCAN20, SKOR1, ZNF471, SOX15, HDAC5,
REST, TBX6, NFATC1, NFIA, TBX18, ZNF283, TBX5, ZNF646, ZNF865, ZSCAN5A, SALL1, ZNF358, TFAP2C, TBXT, PRDM4, TP73, NKX2-2, ETV1, POU5F1, ZNF33B, ERG, HOXD3, DHX36, SPI1, ZNF254,
SREBF1, ZNF317, FOXO4, HAND2, WBP2, ZNF354C, ZNF419, ZNF175, ZNF250, ZNF551, CEBPA, ZNF416, TRIM24, HINFP, IKZF4, MYCL, PAX2, PER1, CREM, ZNF320, MKX, SOX9, SNAI1, ZNF205, ZNF280B,
ZSCAN5B, TFCP2, ZNF24, ZNF710, HOXD1, ZNF546, POU5F1B, PKNOX2, CREB3L1, BHLHE40, ZNF286A, FOXP2, IKZF2, MEIS3P2, FOXO6, ZNF660, MESP1, IRF4, ZFP62, MXD4, ZNF829, ZFP2, DLX6, MAFB, GATA1,
ZNF668, SOX8, THAP11, SP9, ZNF280A, TBX2, ZNF677, ZFP14, ZNF519, FOXK2, POU2F3, TFAP2A, PAX4, ZNF718, SP6, ZFX, ZNF212, ZNF302, FOXD2, ZGPAT, MUC1, CREB3, DLX2, HIF1A, DLX1,
NR2E3, WT1, FIGLA, NEUROD6, IRF5, HSF1, IRF9, ZNF112, FOXJ3, ZNF287, SPIB, ARGFX, ZNF335, ZNF75D, HBP1, ZNF793, FOXB1, NFAT5, DLX5, ZSCAN31, ZBTB48, ONECUT3, KLF10, ZNF324, ZNF208,
EBF2, NEUROD4, CCAR1, ZNF281, HMGA1, ZNF143, RORC, ZSCAN26, SOX5, NR4A1, FOSL1, SIX5, NFIX, ZSCAN29, ZSCAN12, HOXC6, ZFP82, TCF7, E2F4, DHX9, SALL4, NR4A2, HIVEP3, ZNF445, NKX3-1,
ZSCAN5C, RAX2, RXRA, HIF3A, ZNF501, HDX, EMX2, HELT, SOX4, MYNN, ANHX, GFI1B, ZNF486, CCDC106, RFX6, ZIM3, ZNF564, NR6A1, ZNF135, ZNF429, GATA2, ZFP30, ZNF813, ZNF713, ZNF93,
ZNF221, NKX1-1, ZIK1, ZNF493, ZNF610, ZNF497, ZNF286B, ZSCAN1, ZSCAN21, GLIS3, GZF1, ZSCAN16, EGR3, FOXD1, PDX1, TFEB, ZNF682, ZNF355P, GLI2, PBX3, GCM1, HES7, ZNF711, LOC105378952, MEOX2,
SIX2, THAP1, ZNF692, RBPJ, MIXL1, ZNF730, FOXL3-OT1, ZNF160, SREBF2, POU3F3, ZNF417, FOXA3, IKZF3, MAPRE3, IRF2, ZNF485, ZNF219, HEY1, ZNF516, CEBPB, OLIG1, DLX3, ZNF521

Link: http://amigo.geneontology.org/amigo/term/GO:0000978
